Organism: Homo sapiens
Source: miEAA, miRPathDB WikiPathways mature

microRNAs (14):
- hsa-miR-124-3p
- hsa-miR-4418
- hsa-miR-1185-2-3p
- hsa-miR-7157-5p
- hsa-miR-581
- hsa-miR-298
- hsa-miR-4310
- hsa-miR-509-3-5p
- hsa-miR-215-5p
- hsa-miR-5681a
- hsa-miR-1185-1-3p
- hsa-miR-509-5p
- hsa-miR-100-5p
- hsa-miR-542-3p

microRNA set: miR-517 relationship with ARCN1 and USP1
